GO term: Mo-molybdopterin cofactor biosynthetic process
Species: Canis lupus familiaris
Database: Gene Ontology annotations
Description: The chemical reactions and pathways resulting in the formation of the Mo-molybdopterin cofactor, essential for the catalytic activity of some enzymes. The cofactor consists of a mononuclear molybdenum (Mo) ion coordinated by one or two molybdopterin ligands.
Identifier: GO:0006777
Synonyms: Mo-molybdopterin cofactor anabolism; Mo-molybdopterin cofactor biosynthesis; Mo-molybdopterin cofactor formation; Mo-molybdopterin cofactor synthesis; Moco biosynthesis; Moco biosynthetic process
Parent terms: is a Mo-molybdopterin cofactor metabolic process; is a molybdopterin cofactor biosynthetic process
Aspect: biological process
Evidence codes: IBA biological aspect of ancestor; IEA electronic annotation

Genes annotated directly (1):
- MOCS2 (molybdenum cofactor synthesis 2): involved in, IEA; IBA

Genes annotated directly: involved in, IEA (4):
- MOCOS (molybdenum cofactor sulfurase)
- GPHN (gephyrin)
- MOCS3 (molybdenum cofactor synthesis 3)
- MOCS1 (molybdenum cofactor synthesis 1)
